SNW1 (Homo sapiens): relations recorded in curated interaction databases (part 2 of 2)

SNW1 interacts with NOTCH3 (BioGRID/HPRD) [PMID 10713164, 11404076]; NPM1 (IntAct/BioGRID) [PMID 19934264, 28877994]; NR0B1 (BIND/BioGRID/HPRD) [PMID 15604093]; NR0B2 (BIND/BioGRID/HPRD) [PMID 15604093]; NR2C2 (IntAct/BioGRID) [PMID 20467437, 30463901]; NR2F2 (IntAct) [PMID 20467437]; NR2F6 (IntAct) [PMID 20467437]; NSF (IntAct/BioGRID) [PMID 20467437, 28877994]; NSUN5 (IntAct/BioGRID) [PMID 20467437]; NTRK1 (BioGRID) [PMID 25921289]; NUDC (IntAct/BioGRID) [PMID 20467437, 28877994]; NUF2 (IntAct/BioGRID) [PMID 20467437]; NUFIP2 (IntAct) [PMID 28877994]; NUMB (IntAct) [PMID 28877994]; NUP153 (IntAct/BioGRID) [PMID 20467437]; NUP155 (IntAct/BioGRID) [PMID 20467437]; NUP37 (IntAct/BioGRID) [PMID 20467437]; NUP50 (BioGRID) [PMID 34079125]; NWD1 (IntAct) [PMID 28877994]; NXF1 (IntAct/BioGRID) [PMID 22658674, 29395067, 32296183]; OAS1 (IntAct) [PMID 28877994]; OAT (IntAct) [PMID 28877994]; OBSL1 (BioGRID) [PMID 24711643]; OCLN (IntAct/BioGRID) [PMID 16616143, 28877994]; OCRL (IntAct) [PMID 28877994].
SNW1 interacts with ODF2 (IntAct/BioGRID) [PMID 32296183, 35709258]; OGT (IntAct/BioGRID) [PMID 28877994, 32994395]; OLA1 (IntAct/BioGRID) [PMID 20467437, 28877994]; ONECUT1 (BIND) [PMID 14988562]; OPTN (IntAct) [PMID 32814053]; ORC2 (IntAct/BioGRID) [PMID 20467437]; ORC3 (IntAct/BioGRID) [PMID 20467437]; ORC4 (BioGRID) [PMID 20467437]; ORC5 (BioGRID) [PMID 20467437]; ORC6 (BioGRID) [PMID 20467437]; OSBPL8 (IntAct) [PMID 28877994]; OSTF1 (BioGRID) [PMID 32296183]; OTULIN (IntAct/BioGRID) [PMID 20467437]; OXSR1 (IntAct/BioGRID) [PMID 20467437]; P4HB (IntAct) [PMID 28877994]; PA2G4 (IntAct) [PMID 28877994]; PABPC1 (IntAct/BioGRID) [PMID 20467437, 22939629, 28877994]; PABPN1 (IntAct/BioGRID/HPRD) [PMID 11371506, 20467437]; PACSIN2 (IntAct) [PMID 28877994]; PAICS (IntAct) [PMID 28877994]; PAK1 (IntAct/BioGRID) [PMID 20467437]; PAK2 (BioGRID) [PMID 35831314]; PAK4 (IntAct/BioGRID) [PMID 20467437]; PALM (IntAct) [PMID 28877994]; PALM2AKAP2 (IntAct) [PMID 28877994].
SNW1 interacts with PALM3 (IntAct) [PMID 28877994]; PALS1 (IntAct) [PMID 28877994]; PARP4 (IntAct) [PMID 20467437]; PARVA (IntAct/BioGRID) [PMID 20467437]; PARVB (IntAct/BioGRID) [PMID 20467437]; PATL1 (IntAct) [PMID 28877994]; PAWR (IntAct) [PMID 28877994]; PAXIP1 (IntAct) [PMID 20467437]; PBRM1 (IntAct) [PMID 20467437]; PBXIP1 (IntAct) [PMID 28877994]; PCBD2 (IntAct/BioGRID) [PMID 20211142]; PCBP1 (IntAct/BioGRID) [PMID 20467437, 28877994]; PCBP2 (IntAct) [PMID 20467437, 28877994]; PCF11 (IntAct/BioGRID) [PMID 20467437]; PCNA (IntAct) [PMID 28877994]; PCYT1A (IntAct) [PMID 28877994]; PDCD6IP (IntAct/BioGRID) [PMID 20467437]; PDHA1 (IntAct) [PMID 28877994]; PDLIM1 (IntAct) [PMID 28877994]; PDLIM2 (IntAct) [PMID 28877994]; PDLIM7 (IntAct/BioGRID) [PMID 20467437]; PEG10 (BioGRID) [PMID 34133714]; PELP1 (IntAct) [PMID 20467437]; PFKL (IntAct/BioGRID/HPRD) [PMID 12840015, 35831314]; PFKM (IntAct/BioGRID) [PMID 20467437, 26344197].
SNW1 interacts with PFKP (IntAct/BioGRID) [PMID 20467437, 26344197]; PGD (IntAct) [PMID 28877994]; PGK1 (IntAct) [PMID 28877994]; PGR (HPRD) [PMID 12650714]; PHB2 (IntAct) [PMID 28877994]; PHF5A (IntAct) [PMID 33509932]; PHGDH (IntAct/BioGRID) [PMID 20467437, 28877994]; PHLPP1 (BioGRID) [PMID 33397691]; PICALM (IntAct/BioGRID) [PMID 20467437, 28877994]; PICK1 (IntAct/BioGRID) [PMID 32296183]; PIK3C2A (IntAct) [PMID 28877994]; PIK3R4 (IntAct/BioGRID) [PMID 20467437]; PKN2 (IntAct/BioGRID) [PMID 20467437]; PKP3 (IntAct/BioGRID) [PMID 20467437]; PLBD1 (IntAct) [PMID 28877994]; PLEC (IntAct/BioGRID) [PMID 20467437]; PLEKHA4 (BioGRID) [PMID 31091453]; PLEKHA7 (IntAct) [PMID 28877994]; PLEKHG3 (IntAct) [PMID 28877994]; PLIN3 (IntAct) [PMID 28877994]; PLK1 (IntAct/BioGRID) [PMID 20467437]; PLRG1 (IntAct/BioGRID) [PMID 20467437, 26344197, 28502770, 33509932]; PLS1 (IntAct) [PMID 28877994]; PLS3 (IntAct) [PMID 28877994]; PML (BioGRID) [PMID 19934264, 34795231].
SNW1 interacts with PNN (IntAct/BioGRID) [PMID 18794151, 20467437, 28877994, 30021884]; POGZ (IntAct) [PMID 20467437]; POLD1 (IntAct/BioGRID) [PMID 20467437]; POLDIP2 (IntAct) [PMID 28877994]; POLE (IntAct/BioGRID) [PMID 20467437]; POLR1C (IntAct) [PMID 20467437]; POLR2A (IntAct) [PMID 20467437]; POLR2E (IntAct) [PMID 20467437]; PON2 (IntAct) [PMID 28877994]; POTEE (IntAct) [PMID 28877994]; PPA1 (IntAct) [PMID 28877994]; PPIA (IntAct/BioGRID) [PMID 32814053, 33961781]; PPIB (BioGRID) [PMID 33961781]; PPIE (IntAct/BioGRID) [PMID 26186194, 27684187, 28514442, 33961781]; PPIL1 (IntAct/BioGRID/HPRD) [PMID 16595688, 20368803, 25416956, 26344197, 28502770, 28514442 and 2 more]; PPIL2 (IntAct) [PMID 33509932]; PPL (IntAct) [PMID 28877994]; PPME1 (IntAct) [PMID 28877994]; PPP1CA (IntAct/BioGRID) [PMID 20467437, 28877994]; PPP1CB (IntAct/BioGRID) [PMID 28877994, 35831314]; PPP1CC (BioGRID) [PMID 30344098]; PPP1R12A (IntAct) [PMID 28877994]; PPP1R9B (IntAct) [PMID 28877994]; PPP2CB (IntAct) [PMID 28877994]; PPP2R1A (IntAct/BioGRID) [PMID 20467437, 28877994].
SNW1 interacts with PPP2R1B (IntAct/BioGRID) [PMID 20467437]; PRC1 (BioGRID) [PMID 31586073]; PRDX1 (BioGRID) [PMID 35831314]; PRKAA2 (BioGRID) [PMID 19616115]; PRKACA (IntAct) [PMID 28877994]; PRKAG1 (IntAct/BioGRID) [PMID 20467437, 28877994]; PRKAR1B (IntAct/BioGRID) [PMID 32296183]; PRKDC (IntAct/BioGRID) [PMID 20467437]; PRKRIP1 (IntAct) [PMID 28502770]; PRMT1 (IntAct/BioGRID) [PMID 28877994, 34728620]; PRMT5 (IntAct) [PMID 28877994]; PROCR (IntAct) [PMID 28877994]; PRP4K (BioGRID) [PMID 35271311]; PRPF19 (IntAct/BioGRID) [PMID 20467437, 26344197, 28502770, 28514442, 29395067, 33961781]; PRPF4 (BioGRID) [PMID 26344197]; PRPF40A (IntAct/BioGRID) [PMID 20467437, 32814053]; PRPF6 (IntAct/BioGRID) [PMID 20467437]; PRPF8 (IntAct/BioGRID) [PMID 12840015, 20467437, 26344197, 28502770, 28515276, 33509932 and 2 more]; PRPH (IntAct) [PMID 32814053]; PRPSAP2 (IntAct) [PMID 28877994]; PRSS8 (IntAct) [PMID 28877994]; PSENEN (BioGRID) [PMID 33961781]; PSMA5 (BioGRID) [PMID 34831298]; PSMC1 (IntAct/BioGRID) [PMID 20467437]; PSMC2 (IntAct/BioGRID) [PMID 20467437].
SNW1 interacts with PSMC3 (IntAct/BioGRID) [PMID 20467437]; PSMC4 (IntAct/BioGRID) [PMID 20467437]; PSMC5 (IntAct/BioGRID) [PMID 20467437, 28877994]; PSMC6 (IntAct/BioGRID) [PMID 20467437, 28877994]; PSMD1 (IntAct/BioGRID) [PMID 20467437]; PSMD11 (IntAct/BioGRID) [PMID 20467437, 28877994]; PSMD12 (IntAct/BioGRID) [PMID 20467437]; PSMD13 (IntAct/BioGRID) [PMID 20467437, 28877994]; PSMD2 (IntAct/BioGRID) [PMID 20467437]; PSMD3 (IntAct/BioGRID) [PMID 20467437]; PSMD6 (IntAct) [PMID 28877994]; PSMD7 (IntAct) [PMID 28877994]; PTBP1 (IntAct) [PMID 20467437, 28877994]; PUF60 (IntAct/BioGRID) [PMID 20467437]; PUM2 (IntAct) [PMID 20467437]; PURA (IntAct/BioGRID) [PMID 20467437, 28877994]; PWP1 (IntAct) [PMID 20467437]; QARS1 (IntAct) [PMID 28877994]; QPRT (IntAct) [PMID 28877994]; RAB9A (IntAct/DIP) [PMID 23162002]; RABEP1 (IntAct/BioGRID) [PMID 32296183]; RACGAP1 (IntAct/BioGRID) [PMID 20467437]; RACK1 (BioGRID) [PMID 34133714]; RAD18 (IntAct/BioGRID) [PMID 20467437, 31076518]; RAD21 (IntAct/BioGRID) [PMID 20467437, 22939629].
SNW1 interacts with RAD50 (IntAct/BioGRID) [PMID 20467437]; RAE1 (IntAct/BioGRID) [PMID 20467437, 28877994]; RAF1 (BioGRID) [PMID 36244648]; RAI14 (IntAct) [PMID 28877994]; RALBP1 (IntAct) [PMID 28877994]; RALY (IntAct/BioGRID) [PMID 20467437, 28877994]; RAN (IntAct) [PMID 32814053]; RANBP2 (IntAct/BioGRID) [PMID 20467437]; RANGAP1 (IntAct/BioGRID) [PMID 20467437]; RARA (IntAct/BioGRID/HPRD) [PMID 9632709, 19934264]; RARS1 (IntAct) [PMID 28877994]; RB1 (BioGRID/HPRD) [PMID 12466551, 35831314]; RBBP5 (IntAct/BioGRID) [PMID 20467437, 28877994]; RBBP7 (IntAct/BioGRID) [PMID 20467437]; RBFOX2 (BioGRID) [PMID 34133714]; RBL1 (BioGRID/HPRD) [PMID 12466551]; RBL2 (BioGRID/HPRD) [PMID 12466551]; RBM10 (IntAct/BioGRID) [PMID 20467437]; RBM14 (IntAct/BioGRID) [PMID 20467437, 35271311]; RBM15 (IntAct/BioGRID) [PMID 20467437]; RBM17 (IntAct/BioGRID) [PMID 20467437]; RBM22 (IntAct/BioGRID) [PMID 28502770, 33961781, 34133714]; RBM33 (BioGRID) [PMID 35271311]; RBM39 (IntAct/BioGRID) [PMID 20467437, 28302793, 35271311]; RBM4 (IntAct/BioGRID) [PMID 20467437, 28877994].
SNW1 interacts with RBM42 (BioGRID) [PMID 35271311]; RBM45 (IntAct/BioGRID) [PMID 20467437]; RBM48 (IntAct) [PMID 33509932]; RBM6 (BioGRID) [PMID 35271311]; RBM8A (IntAct) [PMID 28502770]; RBMX (IntAct/BioGRID) [PMID 20467437]; RBMX2 (IntAct) [PMID 33509932]; RBPJ (IntAct/BioGRID/HPRD) [PMID 10644367, 10713164, 12374742]; RBPMS (BioGRID) [PMID 34133714]; RCN1 (IntAct) [PMID 28877994]; RCOR1 (IntAct) [PMID 20467437]; RDX (IntAct) [PMID 28877994]; REPS1 (IntAct) [PMID 28877994]; RFC2 (IntAct/BioGRID) [PMID 20467437]; RFC3 (IntAct/BioGRID) [PMID 20467437]; RFC4 (IntAct/BioGRID) [PMID 20467437, 28877994]; RFC5 (IntAct/BioGRID) [PMID 20467437]; RIF1 (IntAct/BioGRID) [PMID 20467437]; RING1 (IntAct) [PMID 20467437]; RINT1 (IntAct/BioGRID) [PMID 25416956, 31515488, 32296183]; RIOK1 (IntAct/BioGRID) [PMID 20467437, 29384474]; RNF11 (IntAct) [PMID 32814053]; RNF113A (IntAct) [PMID 33509932]; RNF2 (IntAct/BioGRID) [PMID 20467437, 24457600]; RNH1 (IntAct) [PMID 28877994].
SNW1 interacts with ROCK2 (IntAct/BioGRID) [PMID 20467437]; RP2 (IntAct) [PMID 28877994]; RPA1 (BioGRID) [PMID 20467437]; RPL12 (IntAct) [PMID 20467437]; RPL13 (IntAct) [PMID 20467437]; RPL19 (IntAct) [PMID 20467437]; RPL22 (IntAct) [PMID 20467437]; RPL23A (IntAct) [PMID 20467437]; RPL3 (IntAct) [PMID 20467437]; RPL31 (IntAct) [PMID 20467437]; RPL36 (IntAct) [PMID 20467437]; RPL4 (IntAct) [PMID 20467437, 28877994]; RPL5 (IntAct) [PMID 28877994]; RPL6 (IntAct) [PMID 28877994]; RPL7A (IntAct) [PMID 20467437]; RPL8 (IntAct) [PMID 20467437]; RPLP0 (IntAct) [PMID 20467437, 28877994]; RPN1 (IntAct) [PMID 28877994]; RPRD1B (IntAct) [PMID 28877994]; RPS14 (IntAct) [PMID 20467437]; RPS18 (IntAct) [PMID 20467437]; RPS19 (IntAct) [PMID 20467437]; RPS25 (IntAct) [PMID 20467437]; RPS3 (IntAct) [PMID 20467437]; RPS6KA4 (IntAct) [PMID 20467437].
SNW1 interacts with RPS6KB2 (IntAct) [PMID 20467437]; RPSA (IntAct) [PMID 28877994]; RRBP1 (IntAct) [PMID 28877994]; RSPRY1 (IntAct) [PMID 28877994]; RTCB (IntAct/BioGRID) [PMID 20467437]; RTF2 (IntAct) [PMID 28877994]; RUVBL1 (IntAct/BioGRID) [PMID 20467437]; RUVBL2 (IntAct/BioGRID) [PMID 20467437]; RXRA (BioGRID/HPRD) [PMID 11514567]; RYBP (IntAct) [PMID 34316702]; SAAL1 (BIND/BioGRID) [PMID 15604093, 32296183, 33961781]; SAFB (IntAct) [PMID 28877994]; SARS1 (BioGRID) [PMID 26344197]; SART1 (IntAct/BioGRID) [PMID 20467437, 22365833]; SCNM1 (IntAct) [PMID 33509932]; SCYL2 (IntAct/BioGRID) [PMID 20467437]; SDC4 (IntAct) [PMID 28877994]; SEC13 (IntAct) [PMID 28877994]; SEC23A (IntAct) [PMID 28877994]; SEC23B (IntAct/BioGRID) [PMID 20467437, 28877994]; SEC24C (IntAct) [PMID 28877994]; SEC31B (IntAct/BioGRID) [PMID 20467437]; SEC61B (HPRD) [PMID 12840015]; SEH1L (IntAct/BioGRID) [PMID 20467437, 28877994]; SEMA7A (IntAct) [PMID 28877994].
SNW1 interacts with SEPHS1 (IntAct) [PMID 28877994]; SEPTIN2 (IntAct/BioGRID) [PMID 26344197, 28877994]; SEPTIN7 (IntAct/BioGRID) [PMID 20467437, 26344197, 28877994]; SEPTIN9 (IntAct/BioGRID) [PMID 20467437]; SERPINB1 (IntAct) [PMID 28877994]; SERPINH1 (IntAct) [PMID 28877994]; SET (IntAct) [PMID 28877994]; SETD1A (IntAct) [PMID 28877994]; SETDB1 (IntAct) [PMID 32814053]; SETX (IntAct) [PMID 20467437]; SF1 (IntAct/BioGRID) [PMID 28877994, 35831314]; SF3A1 (IntAct/BioGRID) [PMID 20467437, 35271311, 35831314]; SF3A2 (BioGRID) [PMID 35271311, 35831314]; SF3A3 (IntAct/BioGRID) [PMID 20467437, 35831314]; SF3B1 (IntAct/BioGRID) [PMID 20467437, 33509932, 35271311]; SF3B2 (IntAct/BioGRID) [PMID 20467437, 33509932, 35831314]; SF3B3 (IntAct/BioGRID) [PMID 20467437, 33509932]; SF3B4 (IntAct/BioGRID) [PMID 20467437, 33509932, 35831314]; SF3B5 (IntAct) [PMID 33509932]; SF3B6 (IntAct/BioGRID) [PMID 20467437, 33509932]; SFPQ (IntAct/BioGRID/HPRD) [PMID 12840015, 20467437, 28877994, 35831314]; SGF29 (IntAct) [PMID 28877994]; SGTA (IntAct) [PMID 28877994]; SH3GL1 (IntAct) [PMID 28877994]; SH3GLB1 (IntAct) [PMID 32814053].
SNW1 interacts with SH3KBP1 (IntAct) [PMID 28877994]; SHKBP1 (IntAct) [PMID 28877994]; SHOC2 (IntAct/BioGRID) [PMID 20467437]; SHROOM3 (IntAct/BioGRID) [PMID 20467437]; SIN3A (BioGRID) [PMID 10644367]; SIPA1L3 (IntAct) [PMID 28877994]; SIRT1 (IntAct/BioGRID) [PMID 19934264]; SIRT7 (BioGRID) [PMID 22586326]; SKI (BioGRID/HPRD) [PMID 9569025, 11522815]; SKIC3 (BioGRID) [PMID 26344197]; SLBP (IntAct) [PMID 28877994]; SLC16A11 (IntAct) [PMID 28666119]; SLC2A1 (IntAct) [PMID 28877994]; SLC2A3 (IntAct) [PMID 28877994]; SLC3A2 (IntAct) [PMID 28877994]; SLU7 (IntAct/BioGRID) [PMID 28502770, 35831314]; SLX4 (BioGRID) [PMID 37071664]; SMAD2 (BIND/IntAct/BioGRID/HPRD) [PMID 11278756, 18729074]; SMAD3 (BIND/IntAct/BioGRID/HPRD) [PMID 11278756, 18729074]; SMAD4 (BioGRID) [PMID 11278756]; SMARCA2 (IntAct) [PMID 20467437]; SMARCA5 (IntAct/BioGRID) [PMID 20467437]; SMARCAD1 (IntAct/BioGRID) [PMID 20467437]; SMARCB1 (IntAct) [PMID 20467437]; SMARCC1 (IntAct) [PMID 20467437].
SNW1 interacts with SMARCC2 (IntAct) [PMID 20467437]; SMARCD1 (IntAct) [PMID 20467437]; SMARCE1 (IntAct) [PMID 20467437]; SMC1A (IntAct/BioGRID) [PMID 20467437]; SMC2 (IntAct) [PMID 20467437]; SMC3 (IntAct/BioGRID) [PMID 20467437]; SMC4 (IntAct/BioGRID) [PMID 20467437]; SMCHD1 (IntAct/BioGRID) [PMID 20467437]; SMN1 (IntAct/BioGRID) [PMID 20467437, 28877994]; SMN2 (IntAct/BioGRID) [PMID 20467437, 28877994]; SMPDL3B (IntAct) [PMID 28877994]; SMTN (IntAct) [PMID 28877994]; SNCA (BioGRID) [PMID 36634849]; SND1 (IntAct/BioGRID) [PMID 10644367, 20467437]; SNIP1 (IntAct/BioGRID) [PMID 18794151, 22365833, 26186194, 28514442, 30404004, 33509932]; SNRNP200 (IntAct/BioGRID) [PMID 12840015, 20467437, 25849387, 26344197, 28502770, 33509932 and 1 more]; SNRNP40 (IntAct/BioGRID) [PMID 20467437, 28502770, 33509932, 33961781, 37689310]; SNRNP70 (IntAct/BioGRID) [PMID 20467437, 28877994, 35831314]; SNRPA (BioGRID) [PMID 35271311, 35831314]; SNRPA1 (IntAct/BioGRID) [PMID 26186194, 26344197, 28502770, 28514442, 33961781, 35831314]; SNRPB (IntAct/BioGRID) [PMID 28502770, 33509932, 35271311]; SNRPB2 (IntAct/BioGRID) [PMID 20467437, 28502770, 35271311, 35831314]; SNRPC (BioGRID) [PMID 35271311]; SNRPD1 (IntAct) [PMID 28502770, 33509932]; SNRPD2 (IntAct/BioGRID) [PMID 22939629, 26344197, 28502770, 33509932].
SNW1 interacts with SNRPD3 (IntAct/BioGRID) [PMID 20467437, 28502770, 33509932, 33961781]; SNRPE (IntAct/BioGRID) [PMID 28502770, 28514442, 33509932, 33961781]; SNRPF (IntAct/BioGRID) [PMID 28502770, 28514442, 33509932, 33961781, 35271311]; SNRPG (IntAct/BioGRID) [PMID 28502770, 28514442, 33509932, 33961781]; SNRPGP15 (IntAct) [PMID 28514442]; SNU13 (IntAct/BioGRID) [PMID 22365833]; SNUPN (IntAct/BioGRID) [PMID 20467437]; SNX9 (IntAct) [PMID 28877994]; SORBS1 (IntAct) [PMID 28877994]; SORBS2 (IntAct) [PMID 28877994]; SORBS3 (IntAct) [PMID 28877994]; SORD (IntAct) [PMID 28877994]; SPECC1 (IntAct) [PMID 28877994]; SPECC1L (IntAct/BioGRID) [PMID 28877994, 32296183]; SPINT1 (IntAct) [PMID 28877994]; SPRED1 (IntAct) [PMID 32814053]; SPRR3 (BioGRID) [PMID 33961781]; SPTAN1 (IntAct/BioGRID) [PMID 20467437, 28877994]; SPTBN1 (IntAct/BioGRID) [PMID 20467437, 28877994]; SQSTM1 (IntAct) [PMID 20467437, 28877994]; SRC (IntAct) [PMID 28877994]; SRP19 (IntAct/BioGRID) [PMID 20467437]; SRP54 (IntAct/BioGRID) [PMID 20467437]; SRP68 (IntAct/BioGRID) [PMID 20467437]; SRP72 (IntAct/BioGRID) [PMID 20467437].
SNW1 interacts with SRRM1 (IntAct/BioGRID) [PMID 16159877, 20467437, 33509932]; SRRM2 (IntAct/BioGRID) [PMID 20467437, 28502770, 28877994, 33509932]; SRRT (IntAct) [PMID 28877994]; SRSF1 (IntAct/BioGRID) [PMID 20467437]; SRSF11 (IntAct/BioGRID) [PMID 20467437]; SRSF2 (IntAct/BioGRID) [PMID 20467437]; SRSF3 (IntAct/BioGRID) [PMID 20467437]; SRSF5 (IntAct/BioGRID) [PMID 20467437]; SRSF6 (IntAct/BioGRID) [PMID 20467437]; SRSF7 (IntAct/BioGRID) [PMID 20467437, 33961781]; SSB (IntAct) [PMID 28877994]; SSR1 (IntAct) [PMID 28877994]; SSRP1 (BioGRID) [PMID 35271311]; STAG1 (IntAct/BioGRID) [PMID 20467437]; STARD10 (IntAct) [PMID 28877994]; STAU1 (BioGRID) [PMID 36232890]; STEEP1 (IntAct/BioGRID) [PMID 22365833]; STK10 (BioGRID) [PMID 35831314]; STK26 (IntAct) [PMID 20467437]; STOML2 (IntAct) [PMID 28877994]; STON2 (IntAct) [PMID 28877994]; STRAP (IntAct) [PMID 28877994]; STUB1 (IntAct) [PMID 28877994]; STX3 (IntAct) [PMID 28877994]; SUGP1 (IntAct) [PMID 28877994].
SNW1 interacts with SUGT1 (IntAct/BioGRID) [PMID 20467437, 28877994]; SUMO2 (BioGRID) [PMID 32786267]; SUPV3L1 (IntAct) [PMID 20467437]; SUZ12 (BioGRID) [PMID 24457600, 27634302]; SYF2 (IntAct/BioGRID) [PMID 26344197, 28502770, 28514442, 33961781]; SYMPK (IntAct/BioGRID) [PMID 20467437]; SYNCRIP (IntAct/BioGRID) [PMID 20467437, 28877994]; SYNJ1 (IntAct) [PMID 28877994]; SYNPO (IntAct) [PMID 28877994]; TADA2A (BioGRID) [PMID 20508642]; TAF12 (IntAct) [PMID 20467437]; TAF9 (IntAct) [PMID 20467437]; TALDO1 (IntAct) [PMID 28877994]; TAOK1 (IntAct/BioGRID) [PMID 20467437]; TARDBP (IntAct/BioGRID) [PMID 20467437, 28877994]; TBC1D2 (IntAct) [PMID 28877994]; TBC1D4 (IntAct) [PMID 28877994]; TBL1XR1 (IntAct) [PMID 20467437, 28877994]; TBL2 (IntAct) [PMID 28877994]; TCEA1 (IntAct) [PMID 28877994]; TCEA2 (BioGRID) [PMID 17643375]; TCOF1 (IntAct) [PMID 28877994]; TCP1 (IntAct/BioGRID) [PMID 20467437, 21639856]; TCP11L1 (IntAct/BioGRID) [PMID 32296183]; TERF2IP (BioGRID) [PMID 34079125].
SNW1 interacts with TEX11 (IntAct/BioGRID) [PMID 25416956]; TFG (IntAct) [PMID 28877994]; TFIP11 (IntAct/BioGRID) [PMID 25416956, 31515488, 32296183, 33961781, 34133714, 35831314]; TFRC (IntAct) [PMID 28877994]; THG1L (IntAct) [PMID 28877994]; THOC1 (IntAct/BioGRID) [PMID 20467437, 34133714]; THOC2 (IntAct) [PMID 20467437]; THOC6 (IntAct) [PMID 28877994]; THRAP3 (IntAct) [PMID 18794151, 20467437]; TIAL1 (IntAct) [PMID 20467437]; TIMM50 (IntAct) [PMID 28877994]; TIPARP (BioGRID) [PMID 35439318]; TJP1 (IntAct) [PMID 28877994]; TJP2 (IntAct) [PMID 28877994]; TJP3 (IntAct) [PMID 28877994]; TLN1 (IntAct/BioGRID) [PMID 20467437]; TMEM14B (BioGRID) [PMID 33961781]; TMEM43 (IntAct) [PMID 28877994]; TMOD1 (IntAct) [PMID 28877994]; TMOD3 (IntAct) [PMID 28877994]; TMPO (IntAct/BioGRID) [PMID 20467437, 28877994]; TNIP2 (BioGRID) [PMID 27609421]; TNKS1BP1 (IntAct) [PMID 28877994]; TNNT1 (IntAct/BioGRID) [PMID 21900206]; TNRC6A (IntAct) [PMID 28877994].
SNW1 interacts with TNRC6B (IntAct) [PMID 28877994]; TOM1 (IntAct) [PMID 28877994]; TOMM40 (IntAct) [PMID 28877994]; TOP1 (BioGRID) [PMID 12549820, 35271311]; TOR1AIP1 (IntAct) [PMID 32814053]; TOX4 (IntAct/BioGRID) [PMID 20467437]; TP53 (BioGRID) [PMID 23443559, 34795231]; TPM1 (IntAct) [PMID 28877994]; TPR (BioGRID) [PMID 35831314]; TRA2B (BioGRID) [PMID 35831314]; TRAF1 (IntAct/BioGRID) [PMID 25416956]; TRAK1 (BioGRID) [PMID 34133714]; TRAP1 (IntAct/BioGRID) [PMID 20467437]; TRIM15 (IntAct/BioGRID) [PMID 20211142]; TRIM23 (IntAct/BioGRID) [PMID 32296183]; TRIM28 (IntAct) [PMID 20467437, 28877994]; TRIM37 (BioGRID) [PMID 32908313]; TRIM55 (IntAct/BioGRID) [PMID 31391242]; TRIM63 (IntAct/BioGRID) [PMID 31391242]; TRIM67 (BioGRID) [PMID 36215168]; TRIOBP (IntAct) [PMID 28877994]; TRIP12 (IntAct/BioGRID) [PMID 20467437]; TRIP13 (IntAct/BioGRID) [PMID 20467437]; TRMT6 (BioGRID) [PMID 26344197]; TRUB1 (IntAct/BioGRID) [PMID 20467437].
SNW1 interacts with TSG101 (IntAct) [PMID 20467437]; TSNAXIP1 (BioGRID) [PMID 34133714]; TSSC4 (IntAct/BioGRID) [PMID 26186194, 28514442, 28561026, 33961781]; TTC14 (IntAct/BioGRID) [PMID 22365833]; TTK (IntAct/BioGRID) [PMID 20467437]; TUBA1B (IntAct/BioGRID) [PMID 20467437, 28877994]; TUBA3E (IntAct) [PMID 20467437]; TUBA4A (IntAct/BioGRID) [PMID 20467437]; TUBB (IntAct/BioGRID/HPRD) [PMID 12840015, 20467437, 35831314]; TUBB1 (IntAct/BioGRID) [PMID 12840015, 20467437]; TUBB3 (IntAct/BioGRID) [PMID 20467437]; TUBB4A (BioGRID/HPRD) [PMID 12840015]; TUBB4B (IntAct/BioGRID) [PMID 20467437]; TUBG1 (IntAct/BioGRID) [PMID 20467437]; TUBGCP2 (IntAct/BioGRID) [PMID 20467437]; TUBGCP3 (IntAct/BioGRID) [PMID 20467437, 23443559]; TUFM (IntAct) [PMID 20467437, 28877994]; TWF1 (IntAct/BioGRID) [PMID 20467437, 28877994]; TWF2 (IntAct) [PMID 28877994]; TXNL4A (BioGRID) [PMID 34133714]; U2AF1 (IntAct/BioGRID) [PMID 20467437, 21460037]; U2AF2 (IntAct/BioGRID) [PMID 20467437, 21460037, 26641092, 35831314]; U2SURP (IntAct/BioGRID) [PMID 20467437]; UACA (IntAct) [PMID 28877994]; UBA1 (BioGRID) [PMID 35831314].
SNW1 interacts with UBA5 (IntAct/BioGRID) [PMID 20467437]; UBB (IntAct) [PMID 28877994]; UBE2M (IntAct/BioGRID) [PMID 20467437]; UBE2N (IntAct/BioGRID) [PMID 20467437]; UBE2Q1 (IntAct/BioGRID) [PMID 20467437]; UBL4A (IntAct/BioGRID) [PMID 20467437]; UBQLN1 (IntAct) [PMID 32814053]; UBR5 (BioGRID/HPRD) [PMID 12840015, 35831314]; UBXN1 (IntAct) [PMID 28877994]; UCHL5 (IntAct/BioGRID) [PMID 20467437]; UFL1 (BioGRID) [PMID 32807901]; ULK2 (IntAct) [PMID 20562859]; UNC45A (IntAct/BioGRID) [PMID 20467437, 28877994]; UPF1 (IntAct/BioGRID) [PMID 20467437]; UPF2 (IntAct) [PMID 20467437]; UQCRC2 (IntAct) [PMID 32814053]; USB1 (IntAct/BioGRID) [PMID 26186194, 28514442, 33961781]; USF1 (IntAct/BioGRID) [PMID 32296183]; USO1 (BioGRID) [PMID 34133714]; USP39 (IntAct) [PMID 20467437]; USP48 (IntAct/BioGRID) [PMID 20467437, 33903120]; USP5 (IntAct) [PMID 28877994]; USP7 (IntAct) [PMID 28877994]; UTS2 (HPRD) [PMID 12508107]; VARS1 (BioGRID) [PMID 26344197].
SNW1 interacts with VASP (IntAct/BioGRID) [PMID 20467437]; VAV2 (IntAct/BioGRID) [PMID 18654987]; VCL (IntAct) [PMID 28877994]; VCP (IntAct) [PMID 28877994]; VDR (IntAct/BioGRID/HPRD) [PMID 9632709, 11514567, 12840015]; VIL1 (IntAct) [PMID 28877994]; VIM (IntAct/BioGRID) [PMID 20467437, 34133714]; VPS26A (IntAct) [PMID 28877994]; VPS33B (IntAct/BioGRID) [PMID 20467437]; VPS37B (IntAct) [PMID 28877994]; VPS39 (BioGRID) [PMID 25908847]; VRK1 (IntAct/BioGRID) [PMID 20467437]; VTA1 (IntAct) [PMID 28877994]; WAPL (IntAct/BioGRID) [PMID 20467437]; WBP4 (IntAct/BioGRID) [PMID 28838205]; WDR1 (IntAct) [PMID 28877994]; WDR18 (IntAct/BioGRID) [PMID 20467437, 28877994]; WDR33 (IntAct/BioGRID) [PMID 20467437]; WDR5 (IntAct/BioGRID) [PMID 20467437, 28877994]; WDR77 (IntAct) [PMID 28877994]; WDR82 (IntAct) [PMID 28877994]; WDR83 (IntAct/BioGRID) [PMID 26186194, 28514442, 33961781]; WIZ (IntAct/BioGRID) [PMID 20467437]; XAB2 (IntAct/BioGRID) [PMID 22365833, 28502770, 33961781]; XPO6 (IntAct/BioGRID) [PMID 20467437].
SNW1 interacts with XRCC1 (IntAct) [PMID 28877994]; XRCC5 (IntAct) [PMID 28877994]; XRCC6 (IntAct/BioGRID) [PMID 20467437, 28877994, 30585729]; XRN1 (IntAct) [PMID 28877994]; XRN2 (IntAct/BioGRID) [PMID 20467437, 28877994]; YAP1 (IntAct) [PMID 28877994]; YBX1 (IntAct) [PMID 28877994]; YBX3 (IntAct) [PMID 20467437]; YES1 (IntAct) [PMID 28877994]; YJU2 (BioGRID) [PMID 26186194]; YTHDC2 (IntAct/BioGRID) [PMID 20467437]; YWHAE (IntAct) [PMID 28877994]; YWHAG (IntAct) [PMID 32814053]; YY1 (IntAct) [PMID 20467437]; ZBED1 (IntAct) [PMID 28877994]; ZC3H18 (IntAct/BioGRID) [PMID 28514442, 29298432, 33961781]; ZCCHC10 (BioGRID) [PMID 33961781]; ZCCHC3 (IntAct) [PMID 28877994]; ZDHHC17 (IntAct/BioGRID) [PMID 24705354]; ZG16B (BioGRID) [PMID 33961781]; ZMAT3 (BioGRID) [PMID 12840015]; ZNF326 (IntAct/BioGRID) [PMID 20467437]; ZNF638 (IntAct/BioGRID) [PMID 20467437]; ZNF703 (IntAct) [PMID 28877994]; ZNF830 (IntAct/BioGRID) [PMID 22365833, 33961781].
SNW1 interacts with ZRANB1 (BioGRID) [PMID 35944360]; ZSCAN1 (IntAct/BioGRID) [PMID 20211142].
SNW1 is in a complex with ABCF2 (CORUM) [PMID 12840015]; ACIN1 (CORUM) [PMID 12226669]; ALYREF (CORUM) [PMID 11991638, 12226669]; AQR (CORUM) [PMID 11991638, 12226669]; BCAS2 (CORUM) [PMID 12226669]; BCLAF1 (IntAct) [PMID 14681455, 18794151]; BUD13 (CORUM) [PMID 12226669]; BUD31 (CORUM) [PMID 12226669]; CACTIN (CORUM) [PMID 11991638, 12226669]; CD2BP2 (CORUM) [PMID 12226669]; CDC40 (CORUM) [PMID 11991638, 12226669]; CDC5L (CORUM) [PMID 11991638, 12226669, 12840015]; CDK12 (CORUM) [PMID 12226669]; CFAP20 (CORUM) [PMID 12226669]; CIRBP (CORUM) [PMID 12226669]; CPSF6 (CORUM) [PMID 12226669]; CRNKL1 (CORUM) [PMID 11991638, 12226669]; CTNNBL1 (CORUM) [PMID 12226669]; CWC15 (CORUM) [PMID 11991638, 12226669]; CWC22 (CORUM) [PMID 11991638, 12226669]; CWC27 (CORUM) [PMID 11991638]; DDB1 (CORUM) [PMID 12840015]; DDX17 (CORUM) [PMID 12226669]; DDX23 (CORUM) [PMID 11991638, 12226669, 12840015]; DDX39B (CORUM) [PMID 12226669].
SNW1 is in a complex with DDX3X (CORUM) [PMID 12226669]; DDX41 (CORUM) [PMID 11991638, 12226669]; DDX46 (CORUM) [PMID 12226669]; DDX5 (CORUM) [PMID 11991638, 12226669]; DHX15 (CORUM) [PMID 12226669]; DHX16 (CORUM) [PMID 12226669]; DHX35 (CORUM) [PMID 11991638]; DHX38 (CORUM) [PMID 11991638, 12226669]; DHX8 (CORUM) [PMID 11991638, 12226669]; DHX9 (CORUM) [PMID 12226669]; DNAJC8 (CORUM) [PMID 12226669]; EEF1A1 (CORUM) [PMID 12840015]; EEF1G (CORUM) [PMID 12840015]; EFTUD2 (CORUM) [PMID 11991638, 12226669, 12840015]; EIF4A3 (CORUM) [PMID 11991638, 12226669]; ESS2 (CORUM) [PMID 11991638, 12226669]; FRG1 (CORUM) [PMID 11991638]; GPATCH1 (CORUM) [PMID 11991638]; HNRNPA1 (CORUM) [PMID 11991638]; HNRNPA2B1 (CORUM) [PMID 11991638]; HNRNPA3 (CORUM) [PMID 11991638]; HNRNPC (CORUM) [PMID 11991638]; HNRNPF (CORUM) [PMID 11991638]; HNRNPH1 (CORUM) [PMID 11991638]; HNRNPK (CORUM) [PMID 11991638].
SNW1 is in a complex with HNRNPM (CORUM) [PMID 11991638]; HNRNPR (CORUM) [PMID 11991638]; HNRNPU (CORUM) [PMID 11991638, 12840015]; HSPA5 (CORUM) [PMID 12840015]; HTATSF1 (CORUM) [PMID 12226669]; IGF2BP3 (CORUM) [PMID 12226669]; IK (CORUM) [PMID 12226669]; ISY1 (CORUM) [PMID 11991638, 12226669]; LSM2 (CORUM) [PMID 11991638, 12226669]; LSM3 (CORUM) [PMID 11991638, 12226669]; LSM4 (CORUM) [PMID 12226669]; LSM6 (CORUM) [PMID 12226669]; LSM7 (CORUM) [PMID 12226669]; LUC7L3 (CORUM) [PMID 12226669]; MAGOH (CORUM) [PMID 11991638, 12226669]; MATR3 (CORUM) [PMID 12840015]; MFAP1 (CORUM) [PMID 12226669]; MOV10 (CORUM) [PMID 12226669]; MSH2 (CORUM) [PMID 12840015]; MTREX (CORUM) [PMID 11991638, 12226669]; NCBP1 (CORUM) [PMID 12226669]; NCBP2 (CORUM) [PMID 12226669]; NCOR2 (CORUM) [PMID 11509665]; NUDT21 (CORUM) [PMID 12226669]; PABPC1 (CORUM) [PMID 11991638, 12226669].
SNW1 is in a complex with PAXBP1 (CORUM) [PMID 12226669]; PFKL (CORUM) [PMID 12840015]; PLRG1 (CORUM) [PMID 11991638, 12226669]; PNN (IntAct/CORUM) [PMID 11991638, 14681455, 18794151]; PPIE (CORUM) [PMID 11991638, 12226669]; PPIH (CORUM) [PMID 12226669]; PPIL1 (CORUM) [PMID 11991638, 12226669]; PPIL2 (CORUM) [PMID 12226669]; PPIL3 (CORUM) [PMID 11991638, 12226669]; PPM1G (CORUM) [PMID 12226669]; PPWD1 (CORUM) [PMID 11991638, 12226669]; PRP4K (CORUM) [PMID 11991638, 12226669]; PRPF18 (CORUM) [PMID 12226669]; PRPF19 (CORUM) [PMID 11991638, 12226669]; PRPF3 (CORUM) [PMID 12226669]; PRPF31 (CORUM) [PMID 12226669]; PRPF4 (CORUM) [PMID 12226669]; PRPF40A (CORUM) [PMID 12226669]; PRPF6 (CORUM) [PMID 11991638, 12226669]; PRPF8 (CORUM) [PMID 11991638, 12226669, 12840015]; PUF60 (CORUM) [PMID 12226669]; RALY (CORUM) [PMID 11991638]; RBM15 (CORUM) [PMID 12226669]; RBM17 (CORUM) [PMID 12226669]; RBM22 (CORUM) [PMID 11991638, 12226669].
SNW1 is in a complex with RBM25 (CORUM) [PMID 12226669]; RBM39 (CORUM) [PMID 12226669]; RBM8A (CORUM) [PMID 11991638, 12226669]; RBMX (CORUM) [PMID 11991638]; RBPJ (CORUM) [PMID 11509665]; RNPS1 (CORUM) [PMID 12226669]; SART1 (CORUM) [PMID 11991638, 12226669]; SF1 (CORUM) [PMID 12226669]; SF3A1 (CORUM) [PMID 11991638, 12226669]; SF3A2 (CORUM) [PMID 11991638, 12226669]; SF3A3 (CORUM) [PMID 11991638, 12226669]; SF3B1 (CORUM) [PMID 11991638, 12226669]; SF3B2 (CORUM) [PMID 11991638, 12226669]; SF3B3 (CORUM) [PMID 11991638, 12226669]; SF3B4 (CORUM) [PMID 12226669]; SF3B6 (CORUM) [PMID 12226669]; SFPQ (CORUM) [PMID 12840015]; SLU7 (CORUM) [PMID 11991638, 12226669]; SMNDC1 (CORUM) [PMID 12226669]; SMU1 (CORUM) [PMID 12226669]; SNIP1 (IntAct) [PMID 14681455, 18794151]; SNRNP200 (CORUM) [PMID 11991638, 12226669, 12840015]; SNRNP27 (CORUM) [PMID 12226669]; SNRNP40 (CORUM) [PMID 11991638, 12226669]; SNRNP70 (CORUM) [PMID 12226669].
SNW1 is in a complex with SNRPA (CORUM) [PMID 12226669]; SNRPA1 (CORUM) [PMID 11991638, 12226669]; SNRPB (CORUM) [PMID 11991638, 12226669]; SNRPB2 (CORUM) [PMID 11991638, 12226669]; SNRPC (CORUM) [PMID 12226669]; SNRPD1 (CORUM) [PMID 11991638, 12226669]; SNRPD2 (CORUM) [PMID 11991638, 12226669]; SNRPD3 (CORUM) [PMID 11991638, 12226669]; SNRPE (CORUM) [PMID 11991638, 12226669]; SNRPF (CORUM) [PMID 11991638, 12226669]; SNRPG (CORUM) [PMID 11991638, 12226669]; SNU13 (CORUM) [PMID 12226669]; SPEN (CORUM) [PMID 12226669]; SRRM1 (CORUM) [PMID 11991638, 12226669]; SRRM2 (CORUM) [PMID 11991638, 12226669]; SRRT (CORUM) [PMID 12226669]; SRSF1 (CORUM) [PMID 11991638, 12226669]; SRSF11 (CORUM) [PMID 12226669]; SRSF2 (CORUM) [PMID 12226669]; SRSF3 (CORUM) [PMID 12226669]; SRSF4 (CORUM) [PMID 12226669]; SRSF5 (CORUM) [PMID 12226669]; SRSF6 (CORUM) [PMID 12226669]; SRSF7 (CORUM) [PMID 12226669]; SRSF9 (CORUM) [PMID 12226669].
SNW1 is in a complex with SYF2 (CORUM) [PMID 11991638, 12226669]; SYNCRIP (CORUM) [PMID 11991638]; TCERG1 (CORUM) [PMID 12226669]; TFIP11 (CORUM) [PMID 11991638, 12226669]; THOC1 (CORUM) [PMID 12226669]; THOC2 (CORUM) [PMID 12226669]; THOC3 (CORUM) [PMID 12226669]; THOC5 (CORUM) [PMID 12226669]; THOC6 (CORUM) [PMID 12226669]; THOC7 (CORUM) [PMID 12226669]; THRAP3 (IntAct) [PMID 14681455, 18794151]; TRA2B (CORUM) [PMID 12226669]; TRIR (CORUM) [PMID 12226669]; TUBB (CORUM) [PMID 12840015]; TXNL4A (CORUM) [PMID 12226669]; U2AF1 (CORUM) [PMID 11991638, 12226669]; U2AF2 (CORUM) [PMID 12226669]; U2SURP (CORUM) [PMID 12226669]; UBR5 (CORUM) [PMID 12840015]; USP39 (CORUM) [PMID 12226669]; VIRMA (CORUM) [PMID 12226669]; WBP11 (CORUM) [PMID 12226669]; WDR83 (CORUM) [PMID 11991638]; WTAP (CORUM) [PMID 12226669]; XAB2 (CORUM) [PMID 11991638, 12226669].
SNW1 is in a complex with ZCCHC8 (CORUM) [PMID 11991638]; ZNF207 (CORUM) [PMID 12226669].